Phenotype: EGF-induced sleep resistant
Species: Caenorhabditis elegans
Database: WormBase phenotype annotations
Description: Animals respond with sleeping behavior induced through the EGF pathway, more rigorously than control animals. The EGF-induced sleep pathway is thought to represent a distinct molecular pathway from developmentally linked sleep. The EGF-induced sleep state occurs in two contexts: by overexpressing the EGF ortholog (LIN-3C), or by EGF signaling after stress (such as temperature elevation) in wildtype animals.
Identifier: WBPhenotype:0002433
Parent terms: is a quiescence variant

Genes whose perturbation gives this phenotype (5):
- kin-2 (cAMP-dependent protein kinase regulatory subunit): (RNAi) WBPaper00057039
- flp-13 (SPSAVPLIRF-amide): (allele) WBPaper00050011
- ceh-14 (LIM/homeobox protein ceh-14): (allele) WBPaper00050011
- unc-108 (Ras-related protein Rab-2): (allele) WBPaper00056648
- ceh-17 (Homeobox protein ceh-17): (allele) WBPaper00050011
